Organism: Homo sapiens
Source: Harmonizome dataset HMDB Metabolites of Enzymes
Set type: metabolite
Association: protein-metabolite associations by manual literature curation
Measurement: association by literature curation

Genes (108):
- DGAT1 (diacylglycerol O-acyltransferase 1)
- PLCB1 (phospholipase C beta 1)
- PLEKHM3 (pleckstrin homology domain containing M3)
- PRKCE (protein kinase C epsilon)
- LIPC (lipase C, hepatic type)
- STAC3 (SH3 and cysteine rich domain 3)
- CDS2 (CDP-diacylglycerol synthase 2)
- AWAT1 (acyl-CoA wax alcohol acyltransferase 1)
- PNLIP (pancreatic lipase)
- PLCB2 (phospholipase C beta 2)
- DAGLA (diacylglycerol lipase alpha)
- MOGAT2 (monoacylglycerol O-acyltransferase 2)
- MOGAT1 (monoacylglycerol O-acyltransferase 1)
- PLPP1 (phospholipid phosphatase 1)
- DGKA (diacylglycerol kinase alpha)
- PNLIPRP3 (pancreatic lipase related protein 3)
- PLCB3 (phospholipase C beta 3)
- PRKD3 (protein kinase D3)
- DGKB (diacylglycerol kinase beta)
- ROCK1 (Rho associated coiled-coil containing protein kinase 1)
- PLEKHM1 (pleckstrin homology and RUN domain containing M1)
- UNC13A (unc-13 homolog A)
- TRPC7 (transient receptor potential cation channel subfamily C member 7)
- PLCE1 (phospholipase C epsilon 1)
- DGAT2 (diacylglycerol O-acyltransferase 2)
- KSR1 (kinase suppressor of ras 1)
- UNC13C (unc-13 homolog C)
- PRKCA (protein kinase C alpha)
- PNPLA2 (patatin like domain 2, triacylglycerol lipase)
- CDC42BPG (CDC42 binding protein kinase gamma)
- PITPNM1 (phosphatidylinositol transfer protein membrane associated 1)
- TNS2 (tensin 2)
- PLPP3 (phospholipid phosphatase 3)
- MOGAT3 (monoacylglycerol O-acyltransferase 3)
- CIT (citron rho-interacting serine/threonine kinase)
- CDC42BPA (CDC42 binding protein kinase alpha)
- DGKG (diacylglycerol kinase gamma)
- LIPE (lipase E, hormone sensitive type)
- PLPP2 (phospholipid phosphatase 2)
- LIPF (lipase F, gastric type)
- PRKCH (protein kinase C eta)
- AKAP13 (A-kinase anchoring protein 13)
- PRKCI (protein kinase C iota)
- DEF8 (differentially expressed in FDCP 8 homolog)
- DGAT2L6 (diacylglycerol O-acyltransferase 2 like 6)
- VAV3 (vav guanine nucleotide exchange factor 3)
- DGKK (diacylglycerol kinase kappa)
- PCYT1A (phosphate cytidylyltransferase 1A, choline)
- PLCD1 (phospholipase C delta 1)
- PRKD1 (protein kinase D1)
- DGKQ (diacylglycerol kinase theta)
- PNPLA3 (patatin like domain 3, 1-acylglycerol-3-phosphate O-acyltransferase)
- PRKCD (protein kinase C delta)
- PNLIPRP1 (pancreatic lipase related protein 1)
- RASSF1 (Ras association domain family member 1)
- PLCG1 (phospholipase C gamma 1)
- PRKCB (protein kinase C beta)
- MYO9B (myosin IXB)
- PLCG2 (phospholipase C gamma 2)
- PLCH2 (phospholipase C eta 2)
- GAL3ST1 (galactose-3-O-sulfotransferase 1)
- BRAF (B-Raf proto-oncogene, serine/threonine kinase)
- PRKD2 (protein kinase D2)
- RASGRP4 (RAS guanyl releasing protein 4)
- KSR2 (kinase suppressor of ras 2)
- ARHGAP29 (Rho GTPase activating protein 29)
- PLCZ1 (phospholipase C zeta 1)
- PLCH1 (phospholipase C eta 1)
- ARHGEF28 (Rho guanine nucleotide exchange factor 28)
- ARAF (A-Raf proto-oncogene, serine/threonine kinase)
- DAGLB (diacylglycerol lipase beta)
- SLC27A1 (solute carrier family 27 member 1)
- TRPC3 (transient receptor potential cation channel subfamily C member 3)
- PRKCQ (protein kinase C theta)
- CDIPT (CDP-diacylglycerol--inositol 3-phosphatidyltransferase)
- RASGRP2 (RAS guanyl releasing protein 2)
- CEL (carboxyl ester lipase)
- PRKCG (protein kinase C gamma)
- PNLIPRP2 (pancreatic lipase related protein 2 (gene/pseudogene))
- AGK (acylglycerol kinase)
- DGKI (diacylglycerol kinase iota)
- PLCD3 (phospholipase C delta 3)
- AWAT2 (acyl-CoA wax alcohol acyltransferase 2)
- ARHGAP45 (Rho GTPase activating protein 45)
- DGKD (diacylglycerol kinase delta)
- ARHGEF2 (Rho/Rac guanine nucleotide exchange factor 2)
- SGMS2 (sphingomyelin synthase 2)
- RAF1 (Raf-1 proto-oncogene, serine/threonine kinase)
- TRPC6 (transient receptor potential cation channel subfamily C member 6)
- RAPGEF2 (Rap guanine nucleotide exchange factor 2)
- CDS1 (CDP-diacylglycerol synthase 1)
- SGMS1 (sphingomyelin synthase 1)
- PLCD4 (phospholipase C delta 4)
- CHPT1 (choline phosphotransferase 1)
- CDC42BPB (CDC42 binding protein kinase beta)
- PNPLA4 (patatin like domain 4, phospholipase and triacylglycerol lipase)
- LIPG (lipase G, endothelial type)
- PGS1 (phosphatidylglycerophosphate synthase 1)
- PLCB4 (phospholipase C beta 4)
- DGKE (diacylglycerol kinase epsilon)
- UNC13B (unc-13 homolog B)
- GMIP (GEM interacting protein)
- PRKCZ (protein kinase C zeta)
- ROCK2 (Rho associated coiled-coil containing protein kinase 2)
- RASGRP1 (RAS guanyl releasing protein 1)
- VAV2 (vav guanine nucleotide exchange factor 2)
- LPL (lipoprotein lipase)
- DGKH (diacylglycerol kinase eta)

Gene list: DG(18:0/0:0/22:5n3)
Link: http://www.hmdb.ca/metabolites/HMDB56060
